histone decrotonylase activity
Sus scrofa, Gene Ontology annotations

Catalysis of the reaction: H2O + N6-(2E)-butenoyl-L-lysyl-[histone] = (2E)-2-butenoate + L-lysyl-[histone].

Identifier: GO:0160009
Parent terms: is a histone modifying activity; is a protein decrotonylase activity
Aspect: molecular function
Evidence codes: IEA electronic annotation

Genes annotated directly (2):
- HDAC2 (histone deacetylase 2): enables, IEA
- HDAC3 (histone deacetylase 3): enables, IEA
